Organism: Canis lupus familiaris
Source: Gene Ontology annotations
Aspect: biological process
Evidence codes: IBA biological aspect of ancestor; IEA electronic annotation

Genes annotated directly (1):
- CD36 (CD36 molecule): involved in, IBA; IEA

Genes annotated directly: involved in, IEA (4):
- APOB (apolipoprotein B)
- DGAT2 (diacylglycerol O-acyltransferase 2)
- EHD1 (EH domain containing 1)
- LDLRAP1 (low density lipoprotein receptor adaptor protein 1)

GO term: low-density lipoprotein particle clearance
The process in which a low-density lipoprotein particle is removed from the blood via receptor-mediated endocytosis and its constituent parts degraded.
Identifier: GO:0034383
Synonyms: LDL clearance
Parent terms: is a plasma lipoprotein particle clearance
